Organism: Sus scrofa
Source: Gene Ontology annotations
Aspect: biological process
Evidence codes: IBA biological aspect of ancestor; IEA electronic annotation

Genes annotated directly (6):
- CHIT1 (chitinase 1): involved in, IBA; IEA
- CHIA (chitinase acidic): involved in, IBA; IEA
- CHI3L1 (chitinase 3 like 1): involved in, IBA
- CHI3L2 (chitinase 3 like 2): involved in, IBA
- OVGP1 (oviductal glycoprotein 1): involved in, IBA
- CTBS (chitobiase): involved in, IBA; IEA

GO term: chitin catabolic process
The chemical reactions and pathways resulting in the breakdown of chitin, a linear polysaccharide consisting of beta-(1->4)-linked N-acetyl-D-glucosamine residues.
Identifier: GO:0006032
Synonyms: beta-1,4-linked N-acetylglucosamine catabolic process; beta-1,4-linked N-acetylglucosamine catabolism; chitin breakdown; chitin catabolism; chitin degradation
Parent terms: is a aminoglycan catabolic process; is a chitin metabolic process; is a glucosamine-containing compound catabolic process
